GOMF_ARACHIDONATE_11_12_EPOXYGENASE_ACTIVITY
Mus musculus, MSigDB 2026.2.Mm, GO molecular function

arachidonate 11,12-epoxygenase activity

Exact source: GO:0008405

Members (17):
Cyp1a1, Cyp1b1, Cyp2c23, Cyp2c29, Cyp2c37, Cyp2c38, Cyp2c39, Cyp2c50, Cyp2j11, Cyp2j12, Cyp2j13, Cyp2j5, Cyp2j6, Cyp2j7, Cyp2j8, Cyp2j9, Cyp4a14
